TMEM47
Homo sapiens, miEAA, miRTarBase mature

microRNAs (16):
hsa-miR-132-3p, hsa-miR-148b-3p, hsa-miR-3161, hsa-miR-190a-3p, hsa-miR-6818-5p, hsa-miR-5011-5p, hsa-miR-6867-5p, hsa-miR-496, hsa-miR-3919, hsa-miR-5582-3p, hsa-miR-511-3p, hsa-miR-570-3p, hsa-miR-599, hsa-miR-3123, hsa-miR-223-5p, hsa-miR-3146
